protein polymerization
Homo sapiens, Harmonizome dataset GO Biological Process Annotations 2025

The process of creating protein polymers, compounds composed of a large number of component monomers; polymeric proteins may be made up of different or identical monomers. Polymerization occurs by the addition of extra monomers to an existing poly- or oligomeric protein. (Gene Ontology, GO_0051258)

Link: http://amigo.geneontology.org/amigo/term/GO:0051258
Set type: biological process
Association: gene-biological process associations from curated gene annotations
Measurement: association by literature curation

Genes (60):
DIAPH2, CKAP5, ZNF207, INF2, ANG, TRIM32, AIF1, FAM107A, WASHC5, WASHC3, RNASE1, PRKN, CASQ1, GPX4, PDZD2, PREX1, TTC17, FGF13, UBE2K, CATIP, CASQ2, FHDC1, RNF103-CHMP3, TPPP2, TPPP,
TPPP3, MAPT, TRIM6-TRIM34, TRPV4, MID1IP1, DIAPH3, MAP7D3, GSN, CHMP4B, MSRB2, WAS, WASF1, WASF3, VIL1, MICALL2, DNM2, MAP4, COBL, MSRB1, KRT5, CORO7-PAM16, CPAP, FGG, JAK2, HDGFL3,
UBE2S, FGB, UBE2C, WASL, RNF135, ARHGAP6, CHMP2A, FGA, DIAPH1, ARL6
